Organism: Homo sapiens
Source: Harmonizome dataset TISSUES Text-mining Tissue Protein Expression Evidence Scores
Set type: tissue
Association: protein-tissue associations from automated text-mining of biomedical literature
Measurement: association by text-mining

Genes (927):
ITGA2B VWF F3 SELP F2 PF4 PPBP SERPINC1 THPO ITGB3 ESAM F8 F2R GP6 MPL ALB GP9 CD34 F5 GP1BA VASP ADAMTS13 F7 PLG POU2F3
PLAT CRP CD63 ITGA2 PCLAF GOT1 GOT2 NAAA CD36 CD40LG SERPINF2 THBD FN1 TBXAS1 PROS1 CSF3 FBL PLA2G1B PTGIR TBXA2R SELPLG F12 COX5A SEBOX SYK
SERPINE1 FBLL1 PTGS1 HPSE2 SCARB2 IL3 MAOB IL6 CYP2C19 HBA1 HBA2 SCARB1 CLEC1B MYH9 F10 ANXA5 F9 IL11 FCGR2A ALPP ALPL ALPG PLCG2 SELE CSF2
JAK2 RAP1B ICAM1 GUCY2C NPR1 PTGDS SLC6A4 TFPI ITGAM ALOX12 SRC CYGB TGFB1 CD9 THBS1 P2RY12 PLEK ZNF85 KNG1 VCAM1 TNF SELL C5AR1 APOH GP5
INS CD4 MMRN1 HP CALM1 CALM3 CALM2 HPR SULT1A4 MPO P2RX1 FTL FTH1 PLA2G2A NOS3 GGT1 ADCY2 CD33 SOD2 ACE PIGA FERMT3 SULT1A1 IL1B ELANE
CTSG CD79A HLA-C PTGS2 RRBP1 PLA2G4A DNAH8 GPX1 MAOA MYLK HLA-A NFE2 RASGRP2 GPX4 MUC15 AKT1 GPX5 MGAM LCP2 GBA1 CAT CD40 MBTPS1 MTHFR CD19
CR1 FLT3 GSN PDE3A ATP12A ATP4A MAEA WAS LYN PRR4 CPB2 F13A1 B2M EPO PEAR1 VEGFA SERPIND1 CXCL8 APOE IFNA2 PDGFB APOB ACP3 KAT5 TF
GP1BB VCL TRIM37 ABO PGF ORAI1 HRG NBEAL2 CD55 GNAQ CD38 TREML1 P4HB KLKB1 STIM1 HADHA PTPN11 IFNA1 GUSB PPIG F11 IFNL3 CDH5 NT5E ALOX5
DECR1 CHIT1 GNA15 SERPINE2 GNA11 CXCL12 CD177 AFP HPSE CCL2 RUNX1 ATP2A3 PTK2 FGF2 DNM2 F11R CD47 P2RY1 TSPO HLA-DPA1 BCHE ADRA2A MMP9 MARK3 CIB1
TUBB1 ADA HADHB GPX2 IGF1 NPM1 PF4V1 CD59 GGT2P PDE5A FGF1 BTK LPO PSMG3 RAC3 CADM1 TRPC1 RAC1 ANKRD26 MPI COG2 C4A PFKP REN ENTPD1
HPS1 ITGB2 PFN1 ACHE VPS33B G6PD CD109 IL2 CD151 PDPN RASGRP1 RHD PIK3C2A FYN RAB27B PFN4 TYMP FDPS CD7 PON1 FUT4 RHCE CSN1S1 LARS1 SERPINA4
RGS18 RARS1 LOX CCL5 SSB ITGAL GSTA1 LYZ TPM1 PTAFR ANO6 CD5 FLNA CTSC PFN2 RAP2B GSTA3 ICAM2 PLAU MMP2 APOA1 TLN1 RBMS1 GSTA4 GSTA2
CDC42 CD46 KITLG ITPA LTF PHF12 PFKM BCR TNNT2 C3 SPN ENTPD3 TLR4 C1S AK2 NCAM1 CASP3 LPCAT2 APP LAMP1 RAP1A VAMP8 PTH GRB2 CFH
ITGB8 PROC C1QBP LAT MASTL VAV1 THY1 PROCR EDN1 JAM3 ITGA4 FCER2 ITGB6 IDH1 PTPN3 ENTPD8 PLA2G10 FLT1 SPARC S1PR2 RAB27A DBH ITGB7 TFRC SNAP23
S1PR4 PTGIS ITGAV PTPRD CAST OLR1 AZU1 CP COL18A1 LRPAP1 GAS6 PTPN12 PDGFA AVP ASXL1 ASRGL1 TET2 MIR223 PLA2G7 BCL2L1 LDLR SERPING1 MYLK3 ENPP2 SLC18A2
LEP LRP8 AP3B1 CD44 ABAT CSNK2B COMT LPA STX4 IGHV3-30 F2RL3 MAPK14 ITGB4 PRKG1 UNC13D TPH1 CD226 NPPA FCGR1A PROM1 LYVE1 IL10 CALR CCL3 IDH2
IL1A CBLIF S1PR3 GNAZ S1PR5 TRPC6 GYPA HMGCR IL2RA SULT1A3 CTTN ZFPM1 MON2 PLCG1 ATP2B4 HBE1 HPS4 PSMG4 SLC10A2 ADRA2B PTPN6 GYPE ADAM17 TIMP1 ITGA6
HPS3 F13B ITGB3BP BDNF MMP1 ITGA5 NONO IL31RA CTSA SCUBE1 CEACAM8 BLOC1S3 DLL1 NOS2 FYB1 PKLR STX2 SAA1 GSR CD22 RAP1GAP2 TUBB PTGDR LTC4S GLB1
POMC SERPINB1 MYL9 DGKD IL4I1 INPP5A CABIN1 AUP1 TSKU NSF MGP P2RY2 PKM ANGPT1 MSN CXCL1 EXTL3 SRGN AKR1B1 CD84 RALA MCAM PRNP BLOC1S6 SEPTIN5
PTPN1 FCGR2B HRAS SERPINA5 TGFB2 ENTPD2 PIK3CG HTR3A RASD1 NR1I2 RAB1B SNRNP40 VAMP3 S1PR1 CYP2C9 SAR1A PDIA6 ARF3 PCNA STAT3 IGLV3-10 IRAG1 SUCNR1 INPP5B KDR
MFGE8 TMSB4X JPT1 HBB C3AR1 IGLV2-8 HSH2D VIPAS39 SLC5A8 SDHAF2 SDC1 ITGB1 ADAMTS18 ZNF77 VAMP1 EFCAB7 ABCB1 ST8SIA2 FADS1 MAFG FER LAMP2 CAVIN2 PDSS1 MB
LPL GATA2 SH2B3 CRKL ICAM4 CFP ADAM10 SERPINA1 HLA-DRB1 BAX CXCL5 CD24 TAC1 SERPINH1 PIK3CB A2M GAPDH GNB3 GPI CD68 PIGG AAAS IRF6 TLR2 HMOX1
MTOR PPARG CDAN1 HTR1A MAMDC4 VAV3 TTR CD69 PRDX6 SEMA4D GATA1 CD1E HCLS1 RANBP10 HK1 GPX3 LGALS7 PTK2B SPP1 FAM234A EPB41 PRODH LGALS1 RABGGTA NDUFB9
CXCR2 DEFA1B WDR1 MMP14 RAC2 CBL SUCLG2 CPSF4 ICAM3 RPIA SRRM1 PYGB EVL ACTG1 PYGL TNFRSF1B PTPRC IGLV2-14 SNHG12 ARHGEF3 INPP5D DEFA1 PYGM IGLV9-49 MCRIP2
SRI BSG PDS5B TIFA GFI1B LCK DNMT3A FGR GNAS ABL1 DAB2 FUT8 MCFD2 MMP3 ANG P2RY6 TYK2 FAAH MAPK1 NDUFA5 HLA-B CLNS1A PLA1A LCA10 TPMT
IL4 MMP25 CTSD CSF1 LDHC PRTN3 AMH CD58 IL1RN ANGPTL6 PTPA BGLAP OSGEP MLX PDE3B PSTPIP1 TNNI3 OR4F29 PEX19 CS HBG2 COL3A1 CIB3 MMD ELP1
APBB1IP SPTA1 CALD1 UBR1 GOLPH3 HLA-G TP53 PRM3 AOC3 CD80 LRG1 PRRC2A SULT1A2 CA2 ZNF185 ADRB2 PTGER4 BLOC1S4 CCND3 SNORD1C PRELID3B MCM8 CXCR4 DCN CTSB
SLC9A1 CYCS LGALS8 PIDD1 ANGPT2 SST MGLL SCIN LDHA PER1 TOP1 ZYX FOXG1 ILK LYST EGR1 SERPINB2 SRRD TNFSF13B CALCA FBLIM1 SNX20 AGO2 TIE1 NDUFA1
ACTN1 STXBP5 HEXD RBM8A TXNDC9 TSPAN17 SLC25A16 PSMA7 FCGR3A EPOR UBAP1 RNASE3 ARHGEF12 SERPINB6 LRRC32 GSTM2 HOXB4 RARA LCAT FPR1 PARP1 RASGRP4 C1R GAB2 LIG3
CPB1 ECI1 ADCY7 PER2 NFRKB HPS5 CXCR1 HLA-DRB3 NBPF10 STXBP3 RASA3 CPA6 KRAS AKAP17A PRCP LTA4H SLC43A2 MTMR12 CLPS HMGA2 C5 ABCG8 ACAN FBXL20 PLA2G6
AGTR1 TNFRSF11B CYP2B6 CXCL10 ARHGEF7 BACE1 GTPBP6 ABCC4 JUN NBEA PPT1 NDP TXN HEXA SIRPA PRF1 NANP NALF2 C8B CAPN2 PGK1 PPIA TMX3 IL18 EMILIN1
IFNB1 SPPL2B MPIG6B NPS HBD MYH10 B3GAT1 HCK UBASH3A GC CX3CR1 CEPT1 CCR2 CST3 MYOM1 CNR1 HTR2A PTPRJ PDIA2 NME2 NAALAD2 G6PC1 RAP2C HSD11B1 SPNS2
CCN2 FASLG AMY2A PPARA PFKL RGS10 AXL FGB IGFBP7 CCL22 BHLHE22 CCL13 ADORA2A LPAR2 SPHK1 SLC5A7 VEGFC ANXA2 GMPS HPS6 UNG AK1 PODXL DRC11 WT1
PLAUR COMMD6 PGAP3 MATN1 TFAP2B FERMT2 TAL1 GCG FGG NRAS ANXA6 MAP6 RPE65 PDGFC SERINC5 KLK4 NPY TIMP2 RDX ROCK1 LPAR5 EPHX1 CREG1 FCGRT CARMIL1
SERPINB8 RHOD CA8 TNFSF14 ESR1 PPCS LAP3 P2RY11 PPAN-P2RY11 CAND2 CCR5 CFAP251 EDA SULT2A1 ELP4 NPHS1 VPS45 TPT1 MRAP DPYD MN1 SLC35G5 HPGD CYP3A4 ACTB
VPS33A RPS14 RALB CD52 IFNA21 SCAI DNMT3B CD2 RABGAP1L NGF TAF1 PDGFRB PDE4A PTGES PPP1R12A KRT83 PLCB2 CYP1A2 ACKR1 AP2B1 CASP9 CCL17 CSN3 RPS19 CERK
HRH2 HVCN1 TSPAN1 MATK TSR2 HSPE1 HAND1 RAP1GAP GSTM1 MRTFA TPI1 APCS ABCG5 ALLC LILRA2 GPANK1 SLC4A1 IFNA17 ADCY8 DNASE1 PDZK1IP1 RAB3B RNASEH2A ATP2A1 MIXL1
MAF CD163

Gene list: blood platelet
A minute, nonnucleated, disklike cytoplasmic body found in the blood plasma of mammals that is derived from a megakaryocyte and functions to promote blood clotting. (BRENDA Tissue and Enzyme Source Ontology, BTO_0000132)
